# embryonic process involved in female pregnancy

Organism: Rattus norvegicus
Source: Gene Ontology annotations
Aspect: biological process
Evidence codes: IDA direct assay; ISO sequence orthology; ISS sequence or structural similarity

A reproductive process occurring in the embryo or fetus that allows the embryo or fetus to develop within the mother.

Genes annotated directly (3):
- Emp2 (epithelial membrane protein 2): involved in, ISS; ISO
- Abcg2 (ATP binding cassette subfamily G member 2): involved in, IDA PMID:18450391
- Tle6 (TLE family member 6, subcortical maternal complex member): involved in, ISO

Genes annotated directly: acts upstream of or within, ISO (7):
Acsl4 Cited2 Hsf1 Junb Nodal Sp1 Sp3

Identifier: GO:0060136
Parent terms: is a multicellular organismal reproductive process; part of female pregnancy; part of embryo development ending in birth or egg hatching
